Relations of Homo sapiens TMEM207 in curated interaction databases, through Pathway Commons

TMEM207 interacts with BAG3 (BioGRID) [PMID 23824909]; C14orf180 (IntAct/BioGRID) [PMID 32296183]; ELAVL1 (BioGRID) [PMID 19322201]; ITLN1 (IntAct) [PMID 26819645]; JAGN1 (IntAct/BioGRID) [PMID 32296183]; MAL (IntAct/BioGRID) [PMID 32296183]; MGST2 (IntAct/BioGRID) [PMID 32296183]; NSG1 (IntAct/BioGRID) [PMID 32296183]; SCAND1 (IntAct/BioGRID) [PMID 32296183]; TMEM140 (IntAct/BioGRID) [PMID 32296183]; TMEM218 (IntAct/BioGRID) [PMID 32296183]; TREX1 (IntAct/BioGRID) [PMID 32296183].